LS1034
Homo sapiens, Harmonizome dataset DepMap CRISPR Gene Dependency

cell line derived from Colorectal Carcinoma Tumour (Cell Model Passports, SIDM00681)

Link: https://depmap.org/portal/cell_line/ACH-000252
Set type: cell line
Association: gene-cell line associations by sensitivity of cell line to gene knockdown
Measurement: relative cell proliferation

Genes (878):
TCP11L2, OR5AP2, MRS2, CCDC152, BTLA, FASLG, ANGPT4, OR51A2, CES4A, SERPINB3, FPR1, ZNF136, C14orf39, TLR8, VN1R2, TCEA3, C12orf71, DEFB114, BTG4, ADCK1, MPZL2, RBP7, NR2F2, PATE3, OTOL1,
GCA, PLSCR4, OR56B4, MTHFD2L, TMEM210, CYP2C18, GPR160, MOSPD2, NXF3, ARL5A, KRTAP20-2, SAMD10, TEKT1, BLTP3B, CDH19, DTX3L, AIMP1, SYNPO, RFX8, SATB2, PRSS12, ARHGEF37, OR5H15, PDIA5, CRYBA4,
PTGER2, TRPC4, ARL4A, HELT, XAGE5, CNOT6, TMEM50A, SMIM11, OR4C6, OR6V1, NF1, TRPV6, PCP4L1, PTPN9, CUZD1, ADGRD1, KRTAP22-2, PCDHGA4, CCDC160, CYTL1, STARD10, UBQLN3, PLB1, KLK7, CAV3,
TPST1, OR51Q1, FAM107B, PPP2R2C, CD300LD, SUGCT, OR2B3, SPSB1, OR8J3, OR51B6, TEX26, OR6M1, GATA6, WEE2, CEMIP, DOCK3, RAPGEF4, CLMN, XCR1, TPSAB1, MLIP, BOD1L2, ZNF461, CLDND1, ENTPD4,
SERP2, PCLO, FGFRL1, STC1, AREG, NBEAL2, SERPINB12, PGPEP1L, TRDN, PDE6B, DPPA4, SPINK9, EEPD1, OR6C70, OR56A1, TEX2, WFDC9, OR2M5, SLC38A1, IFNA7, NT5C3B, DACT2, DEFB132, SPINK13, ERGIC2,
EPHB4, PDE11A, C11orf65, ERP29, KLK11, MTRF1, PLK5, CERS5, FBXO6, OR2B11, MYL2, CC2D2B, CIDEC, EFCAB13, ABHD8, POTEM, CTSH, ITGAM, SLC34A1, ZBTB41, GPRIN1, CDX2, PADI1, STARD3NL, FAM124A,
GAS2L3, FBXL3, OR56A3, ZNF14, METTL6, PDGFB, USP2, ZNF528, NRN1, OLIG1, DDX50, LOXL2, ZNF691, SGSM1, TRH, PUM3, ABHD2, ZBTB7B, OR5AN1, C15orf40, TMSB15A, ZNF563, HNF1A, ZMAT1, C8G,
CFAP68, TIFA, ZNF26, GPR85, SSMEM1, FOXF2, ZNF77, IL17B, CDX1, PLAGL2, IGF2, CDHR5, FAM131B, PLA2G2F, FAM177A1, ULBP2, ZNF775, TK2, RNF213, ALKAL2, ZMYND10, TAX1BP3, TAS1R1, RBMS3, RMND5B,
IGSF9B, UPRT, OR4K5, CFAP157, MYLK, IL18BP, APPBP2, OR8K1, HAL, ZNF30, SFTPD, GMFB, ANO2, SCYL3, DIAPH1, CREB3L1, CDR2L, SLC18A2, TSPO2, BRINP2, S100A9, MARCHF7, CD3D, ZNF578, RBP2,
ZNF488, LLGL2, MUC5B, KRTCAP3, CCND2, GLUD2, L2HGDH, ILDR1, PLEKHM3, REG3G, HMGB2, CHRM2, SEC14L4, RHD, RGS12, APOBEC3B, SERPINI2, DBNDD1, IFI27L1, SSTR5, MIGA2, WSCD1, ODF4, SMIM2, FSTL3,
HLA-A, H4C16, ARHGEF10, RNASE3, INHA, TRIB3, RCN2, PCDHA13, EHMT1, ATP1A4, OR51D1, RPTN, OR6C1, PTPRO, TRIM68, AS3MT, CNGA2, PLEC, TCF7L2, IL22RA2, FAM171A1, DEFB121, PRMT9, RCHY1, PAGE2,
DENND6B, PEX5, SNX16, HDGF, GLS2, ZFR2, NUDT9, GORASP2, DNAL1, COL20A1, KRTAP27-1, C8orf34, OR1A2, PSG9, UGT1A7, ADAM21, SYP, ZNF416, SPATA7, TMEM123, CYB5R3, OSER1, ST3GAL6, SERTM1, ANKRD30B,
METTL26, PGAM4, SNED1, C1QL3, IQCF3, FMO1, TEX101, GSTA5, TEX55, OR10W1, RPUSD1, NME4, CAMK2A, SIRT3, CHRNA10, PBXIP1, PITPNM3, IQGAP1, IL9, OPRL1, ERICH3, NOX4, BMP2, NTN1, KAT6A,
GP1BA, APOE, MAML1, OR2G2, SH2D1B, CYP11A1, HDDC3, CEP83, NAT9, MRPL1, CCKBR, PARP6, FERMT1, GKN1, RAD54B, SERTAD2, NOAZFP, G3BP2, KLF4, PTGR2, MAOA, OGFOD3, MFSD6, PAIP2B, ACO1,
GCFC2, GABRA3, ENPP6, EFCAB9, MLYCD, IQSEC2, OR2L13, OR52E8, HOXB13, GDF7, SMYD1, GLUL, DGKB, IZUMO2, LRRIQ3, CXCL17, CYP4F2, SEBOX, RPS6KB2, KCNG2, MYO1G, DTNBP1, CLDN14, CDC42SE2, CD27,
UVSSA, MAP3K7, HSPB7, PLA2G4D, MAGEA12, ACSBG2, SCARA3, SACK1D, CCR5, SNX10, OR52D1, GK2, CATSPER4, GABARAPL1, RIMS4, ERG28, ACAN, TESPA1, CLEC7A, COL3A1, AKR1A1, ARPC1A, SLC25A23, OR2AP1, AP3S2,
TRIM54, OR6T1, MARCHF8, CORT, GPX3, MAN1A1, INHBA, ASIC4, MSR1, SPATA22, ACTBL2, OR5K3, OR2T29, SYCN, TTC7A, GGA3, UBXN11, MAPK9, PPP2R3A, BAG5, ZNF502, GALK2, TP53INP2, CYP3A4, ATP5MC3,
PEBP4, TPD52L2, ANKK1, HLA-C, DAGLA, ADGRL1, GPM6B, GP5, CNOT6L, GRHPR, LIN28A, ATP8B3, ALOX12, CRTC1, KRT222, CTNNB1, CYP4Z1, GOLGA4, IL20RB, POTEF, TAC4, FRZB, COL6A6, OR4S2, CENPU,
ISLR2, KRTAP21-2, BET1L, CHST6, LBX2, PSG5, NOX1, EYA2, DLX1, ADAM7, HRNR, DLX2, SH3RF2, IL17RE, NAA60, NAT2, MMP14, DNAJC15, ESRRA, IZUMO1, PXDC1, FZD2, KIAA1755, OR5T3, KCNMB3,
AGR2, USP17L10, NKG7, RAF1, OCSTAMP, H2BC26, NCOA6, TBATA, ATP10A, SPAM1, SH2D7, CRIPT, PCARE, WFDC1, AP3B1, DHX58, TCFL5, DIO3, ATP6V0E1, ZNF610, TUBA3E, SLC17A6, PRG4, UGT2B28, NICN1,
SNX25, ZNF485, OR5A2, TNFSF12, BTG2, TMEM94, ARSF, CHFR, PNPLA2, ST6GALNAC1, KIAA0513, CORO1C, CFAP100, HRH1, ADIPOR2, TNXB, C12orf60, ZNRD2, MAPK8IP3, RHOG, F2R, OR5P2, PGGHG, LRRC8E, RND2,
SLC22A16, CPN1, ADGRG5, PF4, KRTAP5-10, RREB1, MXRA5, MRAP, ZNF200, ZIM2, ACTN2, ZNF273, FCRL4, CPA2, CALML3, BOD1L1, DDIT4, PLCB4, COL22A1, CAMK1D, CD300E, MGMT, BEGAIN, SACK1H, SI,
RARRES1, SHOC2, VSIG10, SLC1A5, HEPACAM2, KCNMA1, AVPR1A, PSMB9, BMX, DET1, SLC25A48, TPRG1L, SFXN4, CD9, MAGEE1, EPGN, CBLN2, ZNRF1, KMT2A, SLC23A1, BTNL9, KRT12, GNRH2, KRT28, ZCCHC18,
MEX3C, ANKMY2, ZNF345, OR6A2, CCL3L3, PLCD1, USF1, EXOC2, PCDHGA8, PIH1D2, STEAP2, MTNAP1, FBXO11, ZNF124, AKR1B15, CELA2A, TRIM67, SAMD11, HLA-G, JPH2, ATP2B3, PHETA1, ACKR1, LRRC43, MGAT4C,
PMP22, SEPTIN12, UGT1A4, EEIG2, MCTP2, TNP1, FAM209B, RBM33, SPRN, TCEAL1, POGLUT2, VASH2, ZMYND11, CS, EGR2, OR52A1, TEDDM1, KRTAP4-5, CD1A, ACACB, VSTM5, VASP, INPP5A, TPH1, WASF2,
TMPRSS11E, CALY, ODF1, ITGA2B, HSPB8, RGPD4, SERPINA1, SHPK, TEKTL1, OR7E24, ZC3H4, RASA4, TMEM179, IFNA17, OR5D16, CAB39L, RTN4RL1, SLC9C1, CHD2, NPY5R, PAPOLG, SAYSD1, ART1, PHF10, PADI2,
AGAP3, MKRN3, GARIN3, LY6H, BCAM, DEFB134, M6PR, TSPAN9, KRT81, KLK2, SOX3, ANKRD44, PRCD, SLC13A5, KPNA5, EAF2, CHD3, MTA2, TERB2, ASPG, PFN3, FURIN, ASH1L, RNF152, NT5C2,
BORCS5, PURA, GULP1, PBX3, EEF1A2, FIGLA, HLA-B, MAPKAPK5, DNAJC24, PROM1, RNF183, PDCD1LG2, C5orf47, DOT1L, GPIHBP1, JADE1, AFG1L, CX3CR1, SHCBP1L, MFRP, GNG3, PACS2, JPT2, KRT73, NIPA2,
NAXE, BRPF1, RHOXF2, GPRC5C, PRR3, ZRANB3, PI4K2B, FBXO41, CASP7, LRP3, GAB4, JKAMP, IKBKG, FUNDC1, TULP1, BET1, ZBTB48, IL12B, BMP8B, KIF1C, TMEM14C, CYBC1, SLC4A3, NUPR2, TRIM49D1,
CD164L2, ATAD3B, ATN1, IL22, ZBTB20, LST1, HMOX2, GIMAP4, MAVS, ARRDC1, NEFM, OXLD1, GABRB2, OR1D5, MATK, MFSD8, KLHDC1, MLNR, OR1A1, PPP1R13L, AMPD3, YBX2, SYCE1, BLM, MINAR2,
EVI2A, RNF38, ERICH6B, SHROOM3, CXCR4, MFAP3, P2RY13, TSPAN6, DKK3, ATRN, LMOD2, LRRC18, ZMYND8, SOX9, MOGS, PLAC1, CALHM1, CD74, ADRA1B, RGS5, GSTA1, HSD17B2, DNAJC28, ECRG4, S100A13,
OR52K1, NR1I2, SSTR4, TARS3, PNP, IQCF6, RCN1, ANXA11, HAO2, RUFY3, TMEM40, ANG, SYNGR3, SPP1, CRH, TBX22, IRS2, EPCIP, CT55, KRT76, C20orf141, NTRK1, SERINC4, CEACAM4, ARMH4,
MAEL, ARF3, DACH1, ELOVL2, GPANK1, TACR3, SLC14A1, UGT2B11, PTH, RIPK3, HS1BP3, LGI1, CDH15, UBA7, MZT2B, GRIK3, MAB21L2, OR6C6, OR4D11, ACTR3B, TNRC6A, PCNX2, PAX3, OGN, CTXN3,
OR5B17, SNTA1, NOMO1, MAFG, PKIG, RASD1, FYCO1, IRAG1, RHOF, ZBTB33, CA7, MAGEA11, AGO2, IL13, TSSK4, VSIG8, SLC61A1, ZBTB25, C14orf119, OR51I1, SAMD4B, PLPP4, MAPKAPK3, ANKRD24, XKR9,
OR4N2, ATP4B, OR52E6, GTPBP10, EML5, FBXO44, ZRANB1, MORC2, MEX3B, SLC19A3, PTMS, SLC52A2, CTSK, NAA35, SPINK6, RNF112, PHGR1, FAM9A, FOXN4, OR4K1, GRK3, PSG4, CHMP2B, CBLN4, BEND6,
WFDC11, SEMA6C, ZSCAN32
